Organism: Drosophila melanogaster
Source: FlyEnrichr library GO Biological Process 2018
Set type: genes annotated to a Gene Ontology biological process

Genes (104):
CG3815, CG1647, CG4318, CG2116, CG8159, CG3032, Met, Alh, HDAC1, EAChm, Nup107, dac, Hr39, osa, rib, crc, ouib, lbe, row, CG9215, lbl, Fer3, net, Ssdp, HDAC4,
HDAC6, Taf4, CG10654, sno, MED23, nab, Iswi, tor, spen, Dref, csul, gce, tai, Fer1, O-fut2, lmd, CG12609, Ubx, peb, vri, Kah, CG7386, sob, edl, Mitf,
CG7963, Max, ush, O-fut1, dimm, CG4424, ftz, CG2712, CG10431, Sidpn, ovo, Ets65A, Dlip3, CG14711, Taf7, pros, sna, Hr78, CG31388, CG33557, CG11696, foxo, CG12391, CG18764, CG17612,
Arp8, dysf, CG11695, CG8388, CG9899, kn, Med, sage, crm, CG3491, kni, gcm, CG30020, az2, CG10321, ATbp, Nup133, bigmax, dan, Pfdn5, danr, HDAC3, cas, pho, Nup153,
CrebB, Fer2, Arp5, Sp1

Set: CG10669
